Curated Gene Ontology annotations of one organism
Evidence codes: ISS sequence or structural similarity

host cell cytoplasm (cellular component, GO:0030430)
- gag (Gag polyprotein): located in, ISS
- pol (Gag-Pol polyprotein): located in, ISS

host cell late endosome membrane (cellular component, GO:0044185)
- gag: located in, ISS
- pol: located in, ISS

host cell plasma membrane (cellular component, GO:0020002)
- gag: located in, ISS
- pol: located in, ISS

Organism: Woolly monkey sarcoma virus
